UQCRC2
Homo sapiens, miEAA, miRTarBase mature

microRNAs (4):
- hsa-miR-192-5p
- hsa-miR-196a-5p
- hsa-miR-23b-3p
- hsa-miR-26b-5p
